GO term: 3,4-dihydroxybenzoate metabolic process
Species: Pseudomonas aeruginosa PAO1
Database: Gene Ontology annotations
Description: The chemical reactions and pathways involving protocatechuate, the anion of protocatechuic acid (3,4-dihydroxybenzoic acid).
Identifier: GO:0046278
Synonyms: protocatechuate metabolic process; protocatechuate metabolism
Parent terms: is a catechol-containing compound metabolic process; is a monocarboxylic acid metabolic process; is a benzene-containing compound metabolic process
Child terms with annotated genes: 3,4-dihydroxybenzoate catabolic process (4); 3,4-dihydroxybenzoate biosynthetic process (1)
Aspect: biological process
Evidence codes: IEA electronic annotation

Genes annotated directly (1):
- pcaR (transcriptional regulator PcaR): involved in, IEA

Further genes annotated to more specific terms (5):
- PA0242 (hypothetical protein)
- pcaB (3-carboxy-cis,cis-muconate cycloisomerase)
- pcaF (beta-ketoadipyl CoA thiolase)
- pcaH (protocatechuate 3,4-dioxygenase subunit beta)
- pcaQ (transcriptional regulator PcaQ)
